Organism: Homo sapiens
Source: DisGeNET, all sources
Class: Disease or Syndrome

Score 0.3 or more (24):
FN1 CCL2 TGFB1 SMAD3 AGT NOS2 SERPINE1 RELA SNAI1 MMP7 NPPC TGFB2 ACTA2 COL3A1 EDN1 HES1 NOS3 NPPA NPPB CCL20 HEY1 HEY2 HIPK2 CLTRN

Score 0.1 to 0.3 (6):
ACTB, ATP7A, FLNA, IL1B, NFE2L2, GRHPR

Score below 0.1, mostly text-mined (329):
NLRP3, CCN2, SMN1, SMN2, GABPA, SMAD2, REN, NRK, TNF, KL, NOX4, HGF, HIF1A, PIK3CA, PIK3CB, PIK3CD, PIK3CG, STAT3, VIM, AQP2, CASP1, HMOX1, LCN2, SMAD7, PRKAA2,
VEGFA, NR1I2, AGTR1, BMP7, CTNNB1, F2RL1, MTOR, IL4, IL18, PRKAA1, MMRN1, HAVCR1, SLC52A1, MIR21, CASP3, CDH1, LTB4R, COL1A1, MAPK14, DDIT3, EGF, EGFR, ENG, EPO, HMGB1,
SMAD1, SMAD4, NR3C2, MT-CO2, NOTCH3, PAX2, PCNA, PECAM1, PRKAB1, MAPK1, MAPK8, S100A4, CXCL11, SPRR2A, SYT1, THBS1, TP53, CRISP2, VEGFC, SQSTM1, KEAP1, ATG7, POSTN, RIPK3, SETD2,
TREM1, GORASP1, WNK1, ADM2, SPZ1, IL33, PRSS55, ADAM10, ADM, ADORA2A, JAG1, AKT1, AKT2, ALDH2, ALOX5, ANGPT1, ANGPT2, APEX1, AREG, ARRB1, ARRB2, BCL3, BMP1, BMP2, BMP4,
BNIP3, C5AR1, VPS51, CALR, CAT, RUNX1, CBR1, CBS, MS4A1, CD40, CD44, CDKN2A, CFTR, CLU, CCR1, CNR1, CRK, CSF1, CTF1, ACE, DECR1, DMRT1, DNAH8, DPP4, ATN1,
DUSP4, EDNRB, MARK2, STX2, ERBB4, ESR1, EZH2, F2R, F10, FABP1, FAT1, FHL2, FOXC1, FOXD1, FOXO1, FOXO3, FLT4, NR5A2, MSTN, GDNF, CXCR3, FFAR1, HNRNPD, HPGD, HSPA4,
HSPD1, TNC, ID1, IFI27, IFNG, IGF1, IHG1, IL1A, IL6, IL10, IL13, IL17A, JAK2, KDR, LGALS3, LRP2, LYZ, MEFV, MAP3K5, MMP9, MSI1, MSN, MT1B, MTTP, NFKB1,
NOTCH2, CCN3, NPR2, SLC11A2, DDR2, OSM, PAEP, PCSK1, PDGFRB, SERPINF1, PLA2G4A, PLG, PLXNA1, PPID, PSMD9, PTGDS, PTGS2, RAC1, RAF1, RGS2, RNASE1, RPL10, S100A1, S100A8, S100A9,
S100B, CCL4, CCL5, CCL7, SDC4, SFRP1, SGK1, SKP2, SLC2A1, SLC9A3, SMARCA1, SMARCA4, SOAT1, SOD2, SOX9, SPN, STAT6, STC1, TGFBR1, TGM2, TLR4, TMSB4X, TRPC3, TRPC6, TTR,
TWIST1, TXN, TYRO3, TYROBP, UCP2, UQCRFS1, VCAM1, VDR, WNT11, PXDN, AIMP2, FGF23, EPX, APOL1, MBTPS1, RIPK1, IL36R, CCN6, KAT2B, APLN, VNN1, SPHK1, SLC13A2, IL33R, MSC,
KLF4, GRAP2, ATG5, ADAMTS1, PTGES, PPIF, TRAP1, ATP6AP2, NOD1, GPNMB, MAD2L2, FST, ZNRD2, AHSA1, TXNIP, LEFTY1, CD226, DCTN6, CLDN16, GADD45G, RALBP1, IRAK3, MPRIP, SIRT1, BRD4,
IL17RA, PRDX5, RNF19A, CHMP2B, POLDIP2, IL36A, C5AR2, HPGDS, RGCC, KLF15, PYCARD, SLC40A1, SOST, TMED7, RMDN1, ISYNA1, IL23A, EMCN, NLGN3, KRT20, THG1L, RMDN3, ELP2, SYBU, SPHK2,
MRTFA, HAMP, SAV1, NOD2, PINK1, SLC52A2, PIF1, UBXN11, DCD, ROMO1, PWAR1, RMDN2, FAM120AOS, MLKL, SCAI, FFAR4, TICAM2, MIRLET7C, MIR196A1, MIR214, MIR34A, MIR148B, MIR382, MIR384, CCR2,
TMED7-TICAM2, PERCC1, MTCO2P12, H3P23

Disease: Ureteral obstruction
UMLS: C0041956
